glycosylphosphatidylinositol-N-acetylglucosaminyltransferase (GPI-GnT) complex
Bos taurus, Gene Ontology annotations

An enzyme complex that catalyzes the transfer of GlcNAc from UDP-GlcNAc to an acceptor phosphatidylinositol, the first step in the production of GPI anchors for cell surface proteins. The complex contains PIG-A, PIG-C, PIG-H, PIG-Q, PIG-P, and DPM2 in human, and Eri1p, Gpi1p, Gpi2p, Gpi15p, Gpi19p, and Spt14p in budding yeast.

Identifier: GO:0000506
Synonyms: GPI-GlcNAc transferase complex; GPI-GnT complex; GPI-N-acetylglucosaminyltransferase complex
Parent terms: is a membrane protein complex; is a endoplasmic reticulum protein-containing complex; is a transferase complex; part of endoplasmic reticulum membrane
Aspect: cellular component
Evidence codes: IBA biological aspect of ancestor; IEA electronic annotation; ISS sequence or structural similarity

Genes annotated directly (6):
- DPM2 (dolichyl-phosphate mannosyltransferase subunit 2, regulatory): part of, IEA; ISS
- G1K1P6: part of, IBA
- PIGA (phosphatidylinositol glycan anchor biosynthesis class A): part of, IEA
- PIGC (phosphatidylinositol glycan anchor biosynthesis class C): part of, ISS; IBA
- PIGH (phosphatidylinositol glycan anchor biosynthesis class H): part of, IEA; IBA; ISS
- PIGY (phosphatidylinositol glycan anchor biosynthesis class Y): part of, IBA
